Organism: Escherichia coli K-12
Source: Gene Ontology annotations
Aspect: biological process
Evidence codes: IBA biological aspect of ancestor; IDA direct assay; IEA electronic annotation

Genes annotated directly (5):
- hcaT (putative 3-phenylpropionate transporter): involved in, IEA
- setA (sugar exporter SetA): acts upstream of or within, IDA PMID:10438463 | involved in, IBA
- lacY: acts upstream of or within, IDA PMID:3520229; IDA PMID:7028742
- setB (sugar exporter SetB): acts upstream of or within, IDA PMID:10438463 | involved in, IBA
- setC (putative exporter SetC): involved in, IBA

GO term: lactose transport
The directed movement of lactose into, out of or within a cell, or between cells, by means of some agent such as a transporter or pore. Lactose is a disaccharide 4-O-beta-D-galactopyranosyl-D-glucose, and constitutes roughly 5% of the milk in almost all mammals.
Identifier: GO:0015767
Parent terms: is a disaccharide transport
